Wallerian degeneration
Homo sapiens, Enrichr library Rare Diseases AutoRIF ARCHS4 Predictions

Set type: genes associated with a disease
Resource: https://amp.pharm.mssm.edu/geneshot/

Genes (200):
GNB1, RASSF4, TREM2, OGFR, ARHGEF11, CCRL2, CXCL16, DAGLA, BCL3, TICAM1, PDE4A, TYMP, TNFAIP2, ACP2, FLVCR2, PNPLA6, LACTB, PPIF, PILRA, CLCN7, FTL, LAMP1, ABHD12, GPR84, UNC93B1,
EMILIN2, SLC2A6, TPCN1, SQOR, TPP1, RAB7B, NPL, ARL8A, TMEM63B, DNAJC5, CTSZ, RNF19B, IER3, PIP5K1C, INSIG1, RELB, MMP14, LGMN, PFKFB3, GRN, RAB5C, SLC66A2, IFI30, MAFG, C1QA,
DENND5A, MAPKAPK2, CYP27A1, FOLR2, CD81, GAS7, VSIG4, CD14, ACP5, PXDC1, RGL1, PPP3R1, TNIP1, ZC3H12A, CTSD, NUCB1, MMP19, MGAT1, DNAJB2, SLAMF7, MSC, NIPAL4, MOB3C, EPOP, NFKB2,
GNAI2, KIAA0930, DRAM1, MYO9B, SIRPA, PKD2L1, PLEKHO2, CXCL3, TP53INP2, ARHGEF10L, OSCAR, CD274, RAB20, PPARD, FCGRT, VAC14, TRIP10, CEBPB, IL1B, FUCA1, CLEC5A, NR1H3, MAP7D1, TPRA1, TNS3,
NFKBIE, EHD1, B4GALT5, PLD3, SLC15A3, IL1RN, CTSB, ENG, FTH1, LILRB4, FAM20C, SLCO2B1, CMKLR1, AMPD3, TOM1, LRP1, PI4K2A, TOLLIP, PIM3, GM2A, USP12, TYROBP, CD163, TMBIM1, NPC2,
CH507-9B2.1, AGAP3, MMP9, CD68, GRAMD1A, FPR3, SIGLEC1, SPHK1, CHMP4B, CTSA, HEXB, PLAUR, SDF4, SLC43A2, ABR, NINJ1, GNS, PLEKHO1, RP11-295K3.1, SPSB1, SBNO2, TTYH3, WBP2, GRINA, RNASE1,
ARHGEF2, CAPG, ADORA2A, LILRB5, TMEM51, SOCS3, ABCD1, SEMA6B, ATP6V0C, USF2, CCR5, CSF1R, CCR1, TRAF1, TMEM127, ICAM1, NACC2, ARHGAP31, C1QC, SIGLEC9, TNFRSF1B, CREG1, IRAK2, PIK3R5, RALGDS,
IFNGR2, CST3, TSPAN4, ATXN7L3, RAPGEF1, RAB35, PLEKHM2, CTSL, GAA, CLIP2, MAN2B1, STAB1, APOE, MINK1, METRNL, ATP6V1B2, LHFPL2, SRC, PSAP, TFE3, EPB41L3, MAP2K3, NCS1, C3AR1, LILRB2
